GO term: regulation of grooming behavior
Species: Canis lupus familiaris
Database: Gene Ontology annotations
Description: Any process that modulates the frequency, rate or extent of grooming behavior.
Identifier: GO:2000821
Synonyms: regulation of grooming behaviour
Parent terms: is a regulation of behavior
Regulates: regulates grooming behavior
Aspect: biological process
Evidence codes: IEA electronic annotation

Genes annotated directly (2):
- SHANK3 (SH3 and multiple ankyrin repeat domains 3): involved in, IEA
- CNTNAP4 (contactin associated protein family member 4): involved in, IEA
